Organism: Homo sapiens
Source: Enrichr library Rummagene signatures
Set type: gene sets mined from supplementary tables of open-access papers
Resource: https://rummagene.com/

Labelled up (13):
- CPLX2 (complexin 2)
- ETNPPL (ethanolamine-phosphate phospho-lyase)
- FGA (fibrinogen alpha chain)
- FGB (fibrinogen beta chain)
- FGL1 (fibrinogen like 1)
- FXYD4 (FXYD domain containing ion transport regulator 4)
- GLTPD2 (glycolipid transfer protein domain containing 2)
- GPX2 (glutathione peroxidase 2)
- INHA (inhibin subunit alpha)
- NPW (neuropeptide W)
- NR0B1 (nuclear receptor subfamily 0 group B member 1)
- PAH (phenylalanine hydroxylase)
- WDR72 (WD repeat domain 72)

Gene set: PMC7382940-peerj-08-9530-s001.xlsx-Sheet1-Immune-up Stromal-up
Study: PMC7382940
